Organism: Mus musculus (genes given as human orthologs)
Source: Harmonizome dataset MPO Gene-Phenotype Associations
Set type: phenotype
Association: gene-phenotype associations from phenotyping studies of knockout mice
Measurement: association by various assays depending on phenotype

Genes (119):
ACP2, ADAM22, ADGRV1, AKT3, ALDH5A1, AMPH, ANK3, AP3B2, ARX, ATP1A3, ATP7A, ATXN7, BCKDK, BLOC1S6, BRAF, BSN, CACNA1A, CACNA2D2, CACNB4, CELF4, CHN1, CHRNA4, CIT, CLCN3, CLCN7,
CNP, CNTN5, CSTB, CTSD, DBNL, DGKE, DNM1, EFHC1, EPM2A, FCGR2B, FMR1, FOSB, FYN, GABBR1, GABBR2, GAD2, GNG3, GRIA2, GRIN2A, HCN2, HDAC4, HELT, HEXA, HPRT1, HTR2C,
HTT, ITPR1, KCNA1, KCNA2, KCNC2, KCNJ11, KCNJ6, KCNQ2, KCTD10, LGI1, LHX6, MBP, MCOLN3, MECP2, MSX2, MYO5A, NEU1, NEUROD1, NEUROD2, NHLRC1, NPAS4, NR4A3, NRP2, OTC, OTX1,
PAH, PCMT1, PLAUR, PLCB1, PLP1, PLPPR4, PMP22, PPARGC1A, PPT1, PPT2, PSAP, PTGS2, QKI, RAI1, RND3, RYR2, S1PR2, SCG5, SCN1A, SCN1B, SCN8A, SGCE, SLC12A5, SLC13A1, SLC17A5,
SLC1A2, SLC25A12, SLC7A10, SLC9A1, SNAP25, SPTBN2, SYN1, SYN2, SYNGAP1, SYNJ1, SZT2, TAL2, TECTA, THRB, TPP1, UBE3A, USP18, VCP, ZNF24

Gene set: convulsive seizures
seizures characterized by uncontrolled motor activity (Mammalian Phenotype Ontology, MP_0000947)
Link: http://www.informatics.jax.org/searches/Phat.cgi?id=MP:0000947
